Cerebral Hemorrhage
Homo sapiens, Rat Genome Database disease ontology annotations

Bleeding into one or both CEREBRAL HEMISPHERES including the BASAL GANGLIA and the CEREBRAL CORTEX. It is often associated with HYPERTENSION and CRANIOCEREBRAL TRAUMA.

Identifier: DOID:9002676
Synonyms: Cerebral Brain Hemorrhage; Cerebral Brain Hemorrhages; Cerebral Hemorrhages; Cerebral Parenchymal Hemorrhage; Cerebral Parenchymal Hemorrhages; Cerebrum Hemorrhage
Parent terms: is a Intracranial Hemorrhages
Child terms with annotated genes: APP-related cerebral amyloid angiopathy (2); Intraventricular Hemorrhage (14); Basal Ganglia Hemorrhage (1)
Evidence codes: EXP inferred from experiment; IAGP association of genotype and phenotype; IDA direct assay; IEP expression pattern; IMP mutant phenotype; ISO sequence orthology

Genes annotated directly (99):
- ABCB11 (ATP binding cassette subfamily B member 11): IAGP from ClinVar PMID:12717091; IAGP from ClinVar PMID:25741868
- ACE (angiotensin I converting enzyme): EXP from CTD PMID:15277638; IAGP from ClinVar PMID:20093180; IAGP from ClinVar PMID:22095942; 1 more
- ANXA1 (annexin A1): ISO PMID:16034371
- APEX1 (apurinic/apyrimidinic endodeoxyribonuclease 1): ISO PMID:15344903
- APOE (apolipoprotein E): IAGP PMID:19251191
- AQP4 (aquaporin 4): ISO PMID:25545558
- ATP6V1A (ATPase H+ transporting V1 subunit A): ISO PMID:30307711
- BAX (BCL2 associated X, apoptosis regulator): EXP from CTD PMID:12721362
- BCL2 (BCL2 apoptosis regulator): EXP from CTD PMID:12721362
- BCL2L1 (BCL2 like 1): EXP from CTD PMID:12721362
- BDNF (brain derived neurotrophic factor): IMP PMID:20818776
- BECN1 (beclin 1): ISO PMID:23884876
- BNIP3L (BCL2 interacting protein 3 like): ISO PMID:23771482
- C3 (complement C3): ISO PMID:17114852
- CA2 (carbonic anhydrase 2): ISO PMID:30307711
- CASP12 (caspase 12 (gene/pseudogene)): treatment, ISO PMID:28544790
- CASP3 (caspase 3): EXP from CTD PMID:17971790 | ameliorates, ISO PMID:31376096 | treatment, ISO PMID:28096675
- CASP8 (caspase 8): EXP from CTD PMID:17971790 | treatment, ISO PMID:28096675
- CASP9 (caspase 9): treatment, ISO PMID:28096675
- CD14 (CD14 molecule): ISO PMID:19534684
- CD36 (CD36 molecule (CD36 blood group)): ISO PMID:19064796
- CFH (complement factor H): severity, IAGP PMID:21871809
- CNTF (ciliary neurotrophic factor): EXP from CTD PMID:11701153
- COL4A1 (collagen type IV alpha 1 chain): EXP from CTD PMID:16598045; IAGP from ClinVar; IAGP from OMIM; 8 more
- COL4A2 (collagen type IV alpha 2 chain): EXP from CTD; IAGP from OMIM; IAGP from ClinVar PMID:16199547; 2 more | susceptibility, IAGP PMID:28954878
- CSF3 (colony stimulating factor 3): treatment, IDA PMID:19169816
- CXCR4 (C-X-C motif chemokine receptor 4): treatment, ISO PMID:24955809
- DAG1 (dystroglycan 1): ISO PMID:25545558
- DCX (doublecortin): ISO PMID:24144742
- DDX3X (DEAD-box helicase 3 X-linked): IAGP from ClinVar PMID:25741868
- F13A1 (coagulation factor XIII A chain): IAGP PMID:9550516
- F2 (coagulation factor II, thrombin): severity, IEP PMID:21244583
- F7 (coagulation factor VII): EXP from CTD PMID:16671457 | treatment, IDA PMID:16671457
- F8 (coagulation factor VIII): IAGP from ClinVar PMID:21883705; IAGP from ClinVar PMID:25741868
- FLT1 (fms related receptor tyrosine kinase 1): EXP from CTD PMID:17888890; ISO PMID:17888890
- FTO (FTO alpha-ketoglutarate dependent dioxygenase): ISO PMID:34102854
- GDNF (glial cell derived neurotrophic factor): treatment, ISO PMID:21311297
- GP6 (glycoprotein VI platelet): ameliorates, ISO PMID:33556561
- HMOX1 (heme oxygenase 1): EXP from CTD PMID:12401953
- HMOX2 (heme oxygenase 2): EXP from CTD PMID:16459095
- HP (haptoglobin): ISO PMID:20016097 | treatment, IMP PMID:20016097
- IARS2 (isoleucyl-tRNA synthetase 2, mitochondrial): IAGP from ClinVar PMID:25741868
- IFNB1 (interferon beta 1): exacerbates, ISO PMID:29301581
- IL1B (interleukin 1 beta): ameliorates, ISO PMID:31376096
- IL1RN (interleukin 1 receptor antagonist): ISO PMID:22707991 | treatment, IMP PMID:14753487
- IL6 (interleukin 6): ameliorates, ISO PMID:31376096
- IREB2 (iron responsive element binding protein 2): treatment, ISO PMID:29386206
- ITGA2 (integrin subunit alpha 2): IAGP from ClinVar PMID:25741868
- ITGA2B (integrin subunit alpha 2b): EXP from CTD PMID:9445356
- ITGAV (integrin subunit alpha V): EXP from CTD PMID:9445356; IDA PMID:16102435
- ITGB2 (integrin subunit beta 2): ISO PMID:18615643
- ITGB3 (integrin subunit beta 3): EXP from CTD PMID:9445356
- KANSL1 (KAT8 regulatory NSL complex subunit 1): IAGP from ClinVar
- KAT6B (lysine acetyltransferase 6B): IAGP from ClinVar PMID:25741868
- KDR (kinase insert domain receptor): EXP from CTD PMID:17888890
- LCN2 (lipocalin 2): ISO PMID:23416150
- MAP1LC3A (microtubule associated protein 1 light chain 3 alpha): ISO PMID:23884876
- MIR126 (microRNA 126): ameliorates, ISO PMID:32160957
- MIR140 (microRNA 140): ameliorates, ISO PMID:31376096
- MIR152 (microRNA 152): treatment, ISO PMID:31982825
- MIR23A (microRNA 23a): IEP PMID:29771433 | ameliorates, ISO PMID:33403590
- MMP12 (matrix metallopeptidase 12): ISO PMID:15654856
- MMP2 (matrix metallopeptidase 2): EXP from CTD PMID:10698078
- MMP3 (matrix metallopeptidase 3): EXP from CTD PMID:17971790
- MMP9 (matrix metallopeptidase 9): EXP from CTD PMID:14630814; ISO PMID:17021183
- MPZ (myelin protein zero): IAGP from ClinVar PMID:10764043
- MT1A (metallothionein 1A): ISO PMID:16034371
- MT2A (metallothionein 2A): ISO PMID:16034371
- MTOR (mechanistic target of rapamycin kinase): treatment, ISO PMID:24602288
- NF1 (neurofibromin 1): IAGP from ClinVar PMID:11292340
- NFKB1 (nuclear factor kappa B subunit 1): ISO PMID:17250675
- NFKB2 (nuclear factor kappa B subunit 2): ISO PMID:17250675
- NFKBIA (NFKB inhibitor alpha): ISO PMID:20150961
- NOTCH1 (notch receptor 1): IAGP from ClinVar PMID:25741868
- NPPB (natriuretic peptide B): EXP from CTD PMID:19803787
- NPY (neuropeptide Y): ISO PMID:15068713
- NQO1 (NAD(P)H quinone dehydrogenase 1): treatment, ISO PMID:29050310
- NSD1 (nuclear receptor binding SET domain protein 1): IAGP from ClinVar PMID:12464997
- PLAT (plasminogen activator, tissue type): EXP from CTD PMID:10501537 | severity, ISO PMID:25673638 | treatment, ISO PMID:12220690
- PLAU (plasminogen activator, urokinase): EXP from CTD PMID:1265806
- PLOD3 (procollagen-lysine,2-oxoglutarate 5-dioxygenase 3): IAGP from ClinVar PMID:25741868
- POMC (proopiomelanocortin): EXP from CTD PMID:6254450
- PSEN1 (presenilin 1): ISO PMID:16079160
- PTCH1 (patched 1): IAGP from ClinVar PMID:25637381
- PTGS2 (prostaglandin-endoperoxide synthase 2): ISO PMID:21385433
- RAD21 (RAD21 cohesin complex component): severity, ISO PMID:36538854
- RELA (RELA proto-oncogene, NF-kB subunit): ISO PMID:17250675
- RELB (RELB proto-oncogene, NF-kB subunit): ISO PMID:17250675
- S100B (S100 calcium binding protein B): EXP from CTD PMID:19027832 | disease progression, IEP PMID:19505208
- SERPINA3 (serpin family A member 3): IAGP PMID:12126519
- SERPINC1 (serpin family C member 1): EXP from CTD PMID:6636041
- SLC24A1 (solute carrier family 24 member 1): ISO PMID:23564126
- SLC8B1 (solute carrier family 8 member B1): ISO PMID:23564126
- SPP1 (secreted phosphoprotein 1): EXP from CTD PMID:20440599
- SQSTM1 (sequestosome 1): ISO PMID:23884876
- THBS1 (thrombospondin 1): ISO PMID:20136391
- THBS2 (thrombospondin 2): ISO PMID:20136391
- TNF (tumor necrosis factor): ameliorates, ISO PMID:31376096
- VEGFA (vascular endothelial growth factor A): EXP from CTD PMID:17888890

Further genes annotated to more specific terms (13):
- AP1S1 (adaptor related protein complex 1 subunit sigma 1)
- APP (amyloid beta precursor protein)
- BACE1 (beta-secretase 1)
- CFHR1 (complement factor H related 1)
- CNOT1 (CCR4-NOT transcription complex subunit 1)
- CUL4B (cullin 4B)
- GABRB3 (gamma-aminobutyric acid type A receptor subunit beta3)
- GSN (gelsolin)
- MT-TL1 (mitochondrially encoded tRNA leucine 1 (UUA/G))
- QARS1 (glutaminyl-tRNA synthetase 1)
- SEMA6B (semaphorin 6B)
- TCF4 (transcription factor 4)
- ZNF292 (zinc finger protein 292)
